Disease: cocaine abuse
Species: Homo sapiens
Database: Alliance of Genome Resources disease annotations
Description: A substance abuse that involves the recurring use of cocaine despite negative consequences.
Identifier: DOID:809
Synonyms: cocaine use disorder
Parent terms: is a substance abuse; is a Cocaine-Related Disorders
Evidence codes: IAGP association of genotype and phenotype; IEA electronic annotation; IEP expression pattern

Associated genes (34):
- CARTPT (CART prepropeptide): marker, IEP PMID:15009677
- CCL5 (C-C motif chemokine ligand 5): marker, IEP PMID:21806491
- CD40LG (CD40 ligand): marker, IEP PMID:21806491
- CHRNA5 (cholinergic receptor nicotinic alpha 5 subunit): implicated, IAGP PMID:32841724
- CHRNA6 (cholinergic receptor nicotinic alpha 6 subunit): implicated, IAGP PMID:24675634
- CHRNB4 (cholinergic receptor nicotinic beta 4 subunit): implicated, IAGP PMID:32841724
- CNR2 (cannabinoid receptor 2): implicated via orthology, IEA based on Cnr2 (Rno)
- CREB1 (cAMP responsive element binding protein 1): implicated via orthology, IEA based on Creb1 (Rno)
- CRHBP (corticotropin releasing hormone binding protein): implicated, IAGP PMID:30844877
- DDC (dopa decarboxylase): implicated via orthology, IEA based on bas-1 (Cel)
- FGF2 (fibroblast growth factor 2): marker via orthology, IEA based on Fgf2 (Rno)
- FKBP5 (FKBP prolyl isomerase 5): marker via orthology, IEA based on Fkbp5 (Rno)
- FOSB (FosB proto-oncogene, AP-1 transcription factor subunit): marker via orthology, IEA based on Fosb (Rno)
- GRIA1 (glutamate ionotropic receptor AMPA type subunit 1): marker via orthology, IEA based on Gria1 (Rno)
- HOMER2 (homer scaffold protein 2): marker via orthology, IEA based on Homer2 (Rno)
- HTR1A (5-hydroxytryptamine receptor 1A): marker via orthology, IEA based on Htr1a (Rno)
- HTR2A (5-hydroxytryptamine receptor 2A): implicated via orthology, IEA based on Htr2a (Rno)
- HTR2C (5-hydroxytryptamine receptor 2C): implicated via orthology, IEA based on Htr2c (Rno)
- MAPK1 (mitogen-activated protein kinase 1): implicated via orthology, IEA based on Mapk1 (Rno)
- MAPK3 (mitogen-activated protein kinase 3): implicated via orthology, IEA based on Mapk3 (Rno)
- MB (myoglobin): marker, IEP PMID:8989474
- NPY1R (neuropeptide Y receptor Y1): implicated, IAGP PMID:33242852
- NR3C1 (nuclear receptor subfamily 3 group C member 1): implicated via orthology, IEA based on Nr3c1 (Rno) | marker, IEP PMID:29761890
- OPRL1 (opioid related nociceptin receptor 1): implicated via orthology, IEA based on Oprl1 (Rno)
- PDYN (prodynorphin): marker via orthology, IEA based on Pdyn (Rno)
- PNOC (prepronociceptin): implicated via orthology, IEA based on Pnoc (Rno)
- PRL (prolactin): marker, IEP PMID:17391744
- SLC18A1 (solute carrier family 18 member A1): implicated via orthology, IEA based on cat-1 (Cel)
- SLC18A2 (solute carrier family 18 member A2): implicated via orthology, IEA based on cat-1 (Cel)
- SLC6A4 (solute carrier family 6 member 4): implicated via orthology, IEA based on mod-5 (Cel)
- TH (tyrosine hydroxylase): implicated via orthology, IEA based on cat-2 (Cel)
- TPH1 (tryptophan hydroxylase 1): implicated via orthology, IEA based on tph-1 (Cel)
- TPH2 (tryptophan hydroxylase 2): implicated via orthology, IEA based on tph-1 (Cel)
- TRPV1 (transient receptor potential cation channel subfamily V member 1): implicated via orthology, IEA based on Trpv1 (Rno)
